Organism: Homo sapiens
Source: Enrichr library Orphanet Augmented 2021
Set type: genes associated with a disease
Resource: http://www.orphadata.org/

Genes (106):
GPR161 COL6A1 STT3A ALG9 FRMD6 CHST3 SCARA3 DLG5 POMGNT1 GANAB SMARCA1 CNOT12 LAMB1 KCTD3 FERMT2 TEAD1 TRAM2 COL12A1 DNAJB11 FSTL1 RND3 RBFOX2 HYOU1 HSPG2 FAT1
MEGF8 GPR176 COL5A2 RASSF8 ATRN LAMB2 DYNC1H1 CANX RAB23 EXT2 PLXNA1 TANC1 LRIG3 LOX RRBP1 CALU PPFIBP1 CCN1 ANTXR1 DAG1 ABL1 MAP4 AMOTL2 ENAH BICC1
KIF7 RHBDF1 GALNT2 SLC39A14 TBC1D16 COL5A1 NFE2L1 PLOD2 EVC COL4A1 TCAF1 ITGAV GPC1 COL4A2 AADAT ADGRA3 NOMO1 MYO1B FKBP9 ATP2A2 FN1 PXDN RAI14 SYDE1 ARHGEF17
KIRREL1 FBN1 POGLUT2 ADCY6 SEC61A1 CD276 YAP1 BPNT2 MAST2 PKD1 PTPN21 PKD2 LAMC1 LOXL2 EMC1 BMP1 RCN1 POFUT1 B4GALT2 HDLBP LMAN1 DCBLD2 GPX8 TMEM237 AGRN
FKBP14 SERPINH1 HSP90B1 PARVA MTCL1 FKBP10

Set: Autosomal dominant polycystic kidney disease ORPHA:730
